CD4+ Terminally Differentiated Effector Memory Cell, Blood
Homo sapiens, CellMarker 2.0

Papers: Prostate Cancer: Early Detection and Assessing Clinical Risk Using Deep Machine Learning of High Dimensional Peripheral Blood Flow Cytometric Phenotyping Data. Frontiers in immunology 2022 (PMID 34975879)
Tissue: Blood
Condition: normal

Marker genes (2):
- CD4 (CD4 molecule): experiment (PMID 34975879)
- CD45RA: experiment (PMID 34975879)
